Gene set: GOCC_TUMOR_NECROSIS_FACTOR_RECEPTOR_SUPERFAMILY_COMPLEX
Species: Mus musculus
Database: MSigDB 2026.2.Mm, GO cellular component
Description: tumor necrosis factor receptor superfamily complex
Exact source: GO:0002947

Members (8):
- Lta (lymphotoxin A)
- Ltb (lymphotoxin B)
- Ltbr (lymphotoxin B receptor)
- Tnfrsf14 (tumor necrosis factor receptor superfamily, member 14 (herpesvirus entry mediator))
- Tnfrsf1a (tumor necrosis factor receptor superfamily, member 1a)
- Tnfsf14 (tumor necrosis factor (ligand) superfamily, member 14)
- Tradd (TNFRSF1A-associated via death domain)
- Traf2 (TNF receptor-associated factor 2)
